Organism: Homo sapiens
Source: miEAA, GO Annotations indirect mature

microRNAs (1):
hsa-miR-26b-5p

microRNA set: beta-alanine transmembrane transporter activity (GO:0001761)
